# GLUCOSE STARVE DOWN

Organism: Homo sapiens
Source: SignatureDB (Staudt laboratory)

Genes (155):
AAMP, ABO, ADCYAP1, ADNP, AGL, ARF4, ARHGEF6, ARPC5, ARTN, ASF1A, ATP2A2, ATP5PF, ATP6V0B, AURKA, BAZ1A, BCL2, BFSP2, BMP1, CHTOP, CALM1, CAPZA1, CCNG1, CCT4, CD47, CD86, CDC7, CDK1, CLP1, COMT, CREM, DAPK2, DEK, DKK4, DNAJA1, DNAJB6, DPYSL2, DST, DVL3, DYRK1A, E2F1, E2F4, ECE2, EHD1, EIF1B, EIF2B4, EIF3H, EIF4H, ELL, ELMO1, ERAL1, ESPL1, FAM89B, FEV, FOLR1, FOSL2, FUBP1, FUS, FZR1, G3BP1, GABARAP, GCDH, GJB5, GMPR, GORASP2, GPR3, GTF2A2, H2AZ2, HIP1R, HLF, HNRNPR, HTR1B, ID2, IFI16, ILK, ITGB7, CEP170B, KIF11, LPAR2, MAD2L1, MAGED1, MAP4, MICB, MKI67, MLLT11, MRPS18B, MSH2, MYCN, MYEF2, NAP1L1, NFYB, NMU, NUP98, OIP5, PAPSS1, PDCD4, PHB1, PICALM, PICK1, POGZ, POLG, PPP2R5A, PSMA5, PTGER3, PURB, RAB1A, RAB2A, RAB31, RAB5A, RAB9A, RANBP2, RAP1A, RB1, RBBP4, RNF6, RPA3, RPLP2, RRBP1, SCN4A, SEC24C, SF3A3, SFN, SH2B1, SLA, SLC12A4, SLC25A5, SMC4, SMC5, SRSF1, SRSF2, SSBP1, SSTR5, ST3GAL4, TERF2, TIMM17A, TMBIM6, TMEM59, SARAF, TNK2, TNNT1, TNRC6B, TRAF5, TUBB4A, TUSC2, TXNIP, UBE2N, UCHL1, USP12, USP33, VNN2, WEE1, XRCC5, ZC3H3, ZFR, ZFY, ZMYND8
